Organism: Rattus norvegicus
Source: Rat Genome Database, Mammalian Phenotype annotations

Genes whose perturbation gives this phenotype (4):
- Sod3 (superoxide dismutase 3): PMID:24322611
- Hmox1 (heme oxygenase 1): PMID:15057912
- Plekha7 (pleckstrin homology domain containing A7): PMID:25136115
- Gper1 (G protein-coupled estrogen receptor 1): PMID:30354811

Phenotype: increased vasodilation
greater than the expected or normal widening of the lumen of the blood vessels
Identifier: MP:0005590
Parent terms: is a abnormal vasodilation
